# GO0033391 chromatoid body

Organism: Homo sapiens
Source: miEAA, miRWalk GO mature

microRNAs (3):
- hsa-miR-335-5p
- hsa-miR-26b-5p
- hsa-let-7e-5p
